Gonadal Dysgenesis
Homo sapiens, Enrichr library GeDiPNet 2023

Set type: genes associated with a disease
Resource: http://gedipnet.bicnirrh.res.in/

Genes (46):
BCL10, BMP15, CAT, CBX2, CLPP, DHH, DMRT1, DMRT3, ERAL1, ERCC2, ERCC3, FGFR3, FMR1, FSHR, GATA4, GH1, GTF2E2, GTF2H5, HARS2, HSD17B4, KIT, LARS2, MAP3K1, MPLKIP, MRPS22,
NOS2, NR0B1, NR5A1, NUP107, POLR3H, PSMC3IP, RNF113A, RXYLT1, SGO2, SOD1, SOD2, SOX9, SPIDR, SRY, STK11, TOE1, TWNK, VAMP7, WT1, WWOX, ZFPM2
